# leukocyte disease

Organism: Rattus norvegicus
Source: Alliance of Genome Resources disease annotations
Evidence codes: IAGP association of genotype and phenotype; IDA direct assay; IEA electronic annotation; IEP expression pattern; IMP mutant phenotype

A hematopoietic system disease that is located in white blood cells.

Associated genes (21):
- Il1b (interleukin 1 beta): implicated via orthology, IEA based on IL1B (Hsa)
- Pdgfra (platelet derived growth factor receptor alpha): implicated via orthology, IEA based on PDGFRA (Hsa)
- Itga4 (integrin subunit alpha 4): implicated, IMP PMID:12626659
- Kng2 (kininogen 2): implicated, IDA PMID:1937926; IDA PMID:5116037
- Abcb1b (ATP-binding cassette, sub-family B member 1B): marker via orthology, IEA based on ABCB1 (Hsa)
- Ccr3 (C-C motif chemokine receptor 3): implicated via orthology, IEA based on CCR3 (Hsa)
- Il5 (interleukin 5): marker, IEP PMID:11884473 | marker via orthology, IEA based on IL5 (Hsa) | implicated via orthology, IEA based on IL5 (Hsa)
- Tmem147 (transmembrane protein 147): implicated via orthology, IEA based on TMEM147 (Hsa)
- Cyba (cytochrome b-245 alpha chain): implicated, IAGP PMID:19406829; IAGP PMID:20660993; IAGP PMID:21512270; 1 more
- Ccl26 (C-C motif chemokine ligand 26): marker via orthology, IEA based on CCL26 (Hsa)
- Epx (eosinophil peroxidase): implicated via orthology, IEA based on EPX (Hsa)
- Ccl24 (C-C motif chemokine ligand 24): marker via orthology, IEA based on CCL24 (Hsa)
- Abcb1a (ATP binding cassette subfamily B member 1A): marker via orthology, IEA based on ABCB1 (Hsa)
- Csf3 (colony stimulating factor 3): implicated via orthology, IEA based on CSF3 (Hsa)
- Npy5r (neuropeptide Y receptor Y5): implicated, IDA PMID:12417430
- Il5ra (interleukin 5 receptor subunit alpha): marker via orthology, IEA based on IL5RA (Hsa)
- Ccl11 (C-C motif chemokine ligand 11): marker via orthology, IEA based on CCL11 (Hsa)
- Ptafr (platelet-activating factor receptor): implicated, IMP PMID:10770284
- Il1rn (interleukin 1 receptor antagonist): implicated via orthology, IEA based on IL1RN (Hsa)
- Fip1l1 (factor interacting with PAPOLA and CPSF1): implicated via orthology, IEA based on FIP1L1 (Hsa)
- Ccl17 (C-C motif chemokine ligand 17): marker via orthology, IEA based on CCL17 (Hsa)

Further genes annotated to more specific terms (288):
Abcc2, Abcg2, Abcg3, Abcg3l2, Abcg3l4, Abl1, Ace, Adam8, Aicda, Ak2, Ak2-ps3, Akr1c1, Akr1c12l1, Akr1c13, Akr1c14, Akr1c19, Akr1c3, Akr1c3l1, Alb, Ang, Ang2, Ankrd27, Ap3b1, Apoe, Arpc1b,
Asxl1, Atp6v1b1, Atp6v1b2, B2m, Bcl10, Bcl11a, Bcl2, Bcl2l10, Bcl2l2, Bcl6, Birc3, Brd2, Btk, C5, C5ar1, Calr, Card11, Cbl, Cbx7, Ccdc50, Ccl12, Ccl2, Ccl28, Ccn1, Ccnd1,
Ccnd2, Ccnd3, Cd22, Cd28, Cd40, Cd40lg, Cd46, Cd46l1, Cd79b, Cd86, Cdkn2a, Cdkn2b, Cebpe, Cfhr1, Chi3l1, Clpb, Copz1, Crp, Csf1r, Csf2, Csf3r, Ctla4, Cxcl10, Cxcl9, Cxcr2,
Cxcr4, Cybb, Cybc1, Cyp1a1, Cyp2c12, Cyp2c13, Cyp2c24, Cyp2c55, Cyp2c6, Cyp2c66, Cyp2c7, Cyp2c79, Cyp2d2, Cyp2d3, Cyp2d4, Cyp2d5, Cyp3a2, Cyp3a23-3a1, Cyp3a9, Dbf4, Dclre1c, Dicer1, Dis3, Dkc1, Dnmt3b,
Dock8, Dpyd, Dsg2, Ednrb, Elane, Eng, Ephx1, Ercc1, Ercc2, Ercc6, Exosc2, Ezh2, F13a1, F3, F5, Fas, Faslg, Fcgr2a, Fcgr2al1, Fcgr3a, Fermt3, Fgg, Flt3, Flt3lg, Foxp3,
Fto, G6pc3, Gata1, Gfi1, Gimap5, Gnas, Gpx1, Gpx3, Gstm1, Gstm2, Gstp1, Gstt1, H19, Hax1, Hfe, Hk1, Hyou1, Icam1, Ifng, Igf2r, Ighe, Ikzf1, Il10, Il13, Il1a,
Il21r, Il27, Il2ra, Il4r, Il6, Il6r, Il6st, Irf4, Irf8, Itgam, Itgb2, Itpa, Jagn1, Kdsr, Kit, Kras, Lbr, Lgals1, Lig4, Lyst, Maf, Magt1, Malt1, Mbl2, Mdm2,
Mefv, Met, Mir155, Mir17, Mir21, Mir23b, Mir320a, Mki67, Ms4a1, Mthfr, Mtr, Mtrr, Myb, Myc, Myd88, Nat1, Nat2, Nat3, Ncf1, Ncf2, Ncf4, Nefh, Nfatc2, Nfkbia, Nono,
Notch2, Nox1, Nqo1, Nqo2, Nras, Nudt15, Oas1a, Oas1b, Oas1d, Pecam1, Pf4, Plat, Pml, Pold1, Polr1g, Pon1, Pramef12, Pramex1, Prdm1, Psmb10, Psmb7, Ptgdr2, Rag1, Rag2, Ranbp2,
Rarres1, Rasgrp2, Rbp1, Robo1, Rragc, Rragd, RT1-B, RT1-Ba, RT1-Bb, RT1-Db1, RT1-Db2, Scgb1a1, Sdc1, Sec61a1, Serpinf1, Slco1b2, Smurf2, Sod2, Sparc, Spp1, Srp54a, Srp68, Stat2, Stat3, Stat5a,
Stat5b, Stat6, Tert, Tfpi, Tfrc, Tgfb1, Thbd, Themis, Tlr5, Tlr9, Tnf, Tnfrsf10b, Tnfrsf17, Tnfsf13, Tp53, Tpmt, Tyk2, Tyms, Ugt1a1, Usb1, Vav1, Vegfa, Vma21, Vps45, Was,
Washc4, Wasl, Wdfy3, Wdfy4, Wdr1, Wipf1, Xdh, Xpo5, Xrcc1, Xrcc3, Xrcc4, Xrcc5, Zfp341

Identifier: DOID:9500
Synonyms: leukocyte disorder; leukocyte disorders
Parent terms: is a hematopoietic system disease
Child terms with annotated genes: immunodeficiency 108 (1); hereditary neutrophilia (1); immunodeficiency 32B (1); aggressive NK-cell leukemia (2); leukostasis (2); phagocyte bactericidal dysfunction (22); mastocytosis (4); leukopenia (94); leukocyte adhesion deficiency (3); B-cell lymphoma (178); infectious mononucleosis (10); Leukocytosis (4); Eosinophilia (32); Pelger-Huet anomaly (1)
